Organism: Homo sapiens
Source: Harmonizome dataset GO Molecular Function Annotations 2023
Set type: molecular function
Association: gene-molecular function associations from curated gene annotations
Measurement: association by literature curation

Genes (60):
GPR183, STARD3, ERLIN1, RORC, GRAMD1B, OSBP, NR1H3, SOAT2, OSBPL11, OSBPL7, APOD, CD81, NPC1L1, PROM2, TSPO, NPC1, ERLIN2, OSBPL1A, OSBPL6, OSBPL5, VDAC2, PTCH1, SLC38A9, SOAT1, CAV1,
STARD4, OSBPL9, ANXA6, STARD5, INSIG1, TSPO2, GRAMD1C, ABCG1, APOA1, ABCA1, OSBPL3, GUCY2C, PROM1, SULT2B1, SCARB2, SCP2, OSBP2, OSBPL8, MINAR2, STARD3NL, GRAMD1A, SH2D2A, OSBPL10, PMP2, SYP,
SIDT1, APOA2, RORA, NPC2, OSBPL2, CETP, APOF, INSIG2, VDAC1, APOC3

Gene list: sterol binding
Interacting selectively and non-covalently with a sterol, any steroid containing a hydroxy group in the 3 position, closely related to cholestan-3-ol. (Gene Ontology, GO_0032934)
Link: http://amigo.geneontology.org/amigo/term/GO:0032934
